Organism: Schizosaccharomyces pombe
Source: PomBase single-locus phenotype annotations

Genes whose perturbation gives this phenotype (5):
- sck1 (serine/threonine protein kinase S6K family Sck1): sck1delta (deletion, Enzyme assay data) PMID:9245826
- sty1 (mitogen-activated protein kinase Sty1): sty1delta (deletion, Enzyme assay data) PMID:9202173
- ntp1 (alpha,alpha-trehalase Ntp1): ntp1-I104A (amino_acid_mutation, Not assayed or wild type, Enzyme assay data) PMID:15965643
- pka1 (cAMP-dependent protein kinase catalytic subunit Pka1): pka1delta (deletion, Enzyme assay data) PMID:9245826
- wis1 (mitogen-activated protein kinase kinase Wis1): wis1delta (deletion, Enzyme assay data) PMID:9202173

Phenotype: normal alpha,alpha-trehalase activity increase during cellular response to heat stress
A molecular function phenotype in which the observed rate of alpha,alpha-trehalase activity increases normally (i.e. as in wild type) as a result of a heat stress.
Identifier: FYPO:0003265
Synonyms: normal increase in trehalase activity in response to heat stress; normal neutral trehalase activity increase during cellular response to heat stress
Parent terms: is a normal alpha,alpha-trehalase activity
